Organism: Macaca mulatta
Source: Gene Ontology annotations
Aspect: molecular function
Evidence codes: IEA electronic annotation

Genes annotated directly (1):
- CYP2U1 (cytochrome P450 family 2 subfamily U member 1): enables, IEA

GO term: arachidonate omega-hydroxylase activity
Catalysis of the reaction: (5Z,8Z,11Z,14Z)-eicosatetraenoate + O2 + reduced [NADPH--hemoprotein reductase] = 20-hydroxy-(5Z,8Z,11Z,14Z)-eicosatetraenoate + H+ + H2O + oxidized [NADPH--hemoprotein reductase]. (5Z,8Z,11Z,14Z)-icosatetraenoic acid is also known as arachidonic acid is also and 20-hydroxy-(5Z,8Z,11Z,14Z)-eicosatetraenoate as 20-HETE.
Identifier: GO:0052869
Synonyms: arachidonic acid omega-hydroxylase activity; arachidonic acid:oxygen 1-oxidoreductase activity
Parent terms: is a oxidoreductase activity, acting on paired donors, with incorporation or reduction of molecular oxygen, reduced flavin or flavoprotein as one donor, and incorporation of one atom of oxygen
